Organism: Homo sapiens
Source: Enrichr library Rummagene transcription factors
Set type: gene sets mined from supplementary tables of open-access papers
Resource: https://rummagene.com/

Genes (564):
AASS, ABCA3, ABCC10, ABHD2, ACACA, ACER3, ACVR1B, ADAM10, ADAM17, ADAM23, ADAMTS17, ADCY1, ADCY6, ADCY9, ADGRL2, ADGRL3, ADIPOR2, AGPAT3, AKAP1, ALCAM, ALG10, ALG10B, AMIGO1, ANGEL1, ANO10,
ANO5, ANTXR1, APH1B, APLP2, ARL10, ARSB, ARSK, ASPH, ASPHD2, ATAD1, ATG9A, ATP11A, ATP11B, ATP11C, ATP2A2, ATP2B1, ATP2B4, ATP6AP2, ATP7A, ATP9A, ATRN, B3GLCT, B4GALNT3, B4GALT1, B4GALT5,
BLTP1, BMP7, BMP8A, BMP8B, BMPR2, BPNT2, BRI3BP, BTN2A1, BTN2A2, BTN2A3P, CACHD1, CADM1, CADM4, CALU, CANT1, CANX, CCDC47, CD109, CD276, CD302, CD99L2, CDC50A, CDH2, CDON, CELSR1,
CELSR2, CEMIP2, CERS6, CHPF2, CHST10, CHST11, CHST3, CLCC1, CLCN3, CLCN7, CLN8, CLSTN1, CLSTN3, CNIH1, CNNM2, CNNM4, CNTN1, COLGALT1, CPD, CPS1, CPT1A, CREG1, CRIM1, CRISPLD1, CRYBG3,
CSGALNACT2, CTNS, CTSB, CXADR, CYB561, DAG1, DAGLB, DCBLD1, DCBLD2, DDR1, DGCR2, DHCR24, DHFR, DHFR2, DNAJC18, DNAJC3, DOLPP1, DPY19L1, DPY19L3, DPY19L4, DSC2, DSC3, DSG2, DST, ECE1,
EDA, EDEM3, EFNB2, EFNB3, ELMOD2, ELOVL2, ELOVL4, ELOVL5, ELOVL6, ELOVL7, EMC1, EMILIN3, EMP2, ENDOD1, ENPP1, ENPP4, ENTPD4, EOGT, EPHA2, EPHA4, EPHA7, EPHB2, ERBB2, ERFE, ERGIC1,
ERLIN2, ERMP1, ERN1, ERO1A, ERO1B, ESYT1, ESYT2, EVC, EXD2, EXTL3, F11R, F2R, FADS1, FADS2, FAF2, FAM171A1, FAM171B, FAM20B, FAM234B, FAT1, FBN2, FGFR2, FITM2, FKBP14, FKBP9,
FKRP, FLT1, FLVCR1, FOXRED2, FRAS1, FREM2, FSTL1, FURIN, FZD3, FZD7, GABRB3, GALNS, GALNT10, GALNT2, GALNT6, GAN, GANAB, GBA1, GGCX, GJC1, GLB1L2, GLCE, GLG1, GM2A, GNS,
GOLIM4, GOLM1, GOLM2, GPAM, GPC1, GPM6B, GPR107, GPR180, GPRC5A, GPRC5B, GPX8, GXYLT1, H6PD, HACD2, HACD3, HEG1, HGSNAT, HS2ST1, HS6ST1, HS6ST2, HSPA13, HYOU1, ICMT, IFNAR1, IGF1R,
IGF2R, IGSF3, IL13RA1, IL17RA, IL17RD, IL4R, IL6ST, ILDR2, INSR, ITGA1, ITGA5, ITGA6, ITGAV, ITGB1, ITM2C, ITPRIP, JAM3, KIAA0319L, KIAA1549, KIAA2013, KIDINS220, KIRREL1, KIT, KTN1, LAMA4,
LAMC1, LAMP2, LARGE1, LARP4, LARS2, LCLAT1, LDLRAD3, LEPROT, LHFPL2, LIFR, LIPA, LMAN1, LMAN2L, LMBRD2, LMLN, LMTK2, LNPEP, LNPK, LPAR3, LPCAT1, LPGAT1, LRFN3, LRIG1, LRIG2, LRP11,
LRP4, LRP5, LRP6, LRRC8A, LRRC8C, LRRC8E, MACO1, MAGT1, MAN1A1, MAN1A2, MAN2A1, MAN2B2, MBOAT2, MBTPS2, MCFD2, MEGF8, MEGF9, MESD, MFAP3, MGAT1, MGAT5, MIA3, MIGA1, MLEC, MPZL1,
MR1, MUL1, MYORG, NCAM1, NCEH1, NCLN, NECTIN1, NEMP1, NEO1, NFE2L1, NIPA1, NIPAL1, NIPAL3, NLGN1, NOTCH2, NOTCH3, NPNT, NPTX1, NRCAM, NRIP1, NRP1, NRP2, NRXN3, NTN1, NUCB1,
OGFOD3, ORMDL3, OS9, OSTM1, P4HA1, PAG1, PAM, PARM1, PCDH7, PCNX1, PCYOX1, PDE3B, PDPN, PEX11A, PGAP4, PHTF2, PIGK, PIGM, PKD2, PKN2, PLBD2, PLD6, PLOD2, PLPP3, PLXNA1,
PLXNA2, PODXL, POFUT1, POFUT2, POFUT4, POGLUT3, POMT2, POPDC1, PPM1L, PPT1, PROS1, PRR11, PRSS23, PSEN1, PTDSS1, PTGFRN, PTPRF, PTPRG, PTPRJ, PTPRK, PTPRS, PTPRU, PTTG1IP, PVR, PXDN,
QPCTL, QSOX2, RDH11, REEP1, REEP2, RETREG3, RETSAT, RHBDD1, RNF150, RNF24, ROBO1, RRBP1, RTN3, SCAMP4, SCARB2, SCD, SDC3, SDK1, SEC61A1, SEC63, SEL1L, SELENOI, SEMA3D, SEMA4D, SEMA6A,
SERINC1, SERINC3, SERINC5, SFT2D2, SGCB, SGMS2, SGPL1, SIRPA, SLC12A7, SLC16A1, SLC16A2, SLC16A9, SLC17A5, SLC1A3, SLC1A4, SLC20A1, SLC22A23, SLC23A2, SLC24A1, SLC26A2, SLC2A10, SLC2A12, SLC30A1, SLC30A6, SLC30A7,
SLC31A1, SLC35B4, SLC35D1, SLC35E1, SLC35E2A, SLC35E2B, SLC35E3, SLC35F6, SLC36A1, SLC38A10, SLC38A12, SLC38A7, SLC39A10, SLC39A11, SLC39A14, SLC39A6, SLC39A9, SLC44A1, SLC45A3, SLC46A1, SLC5A3, SLC7A1, SLC7A2, SLC7A8, SLC8B1,
SLC9A6, SLC9A7, SLC9A8, SLC9D1, SLIT2, SMOC1, SOAT1, SORL1, SORT1, SPCS3, SPON1, SPPL2A, SPTLC2, SSR1, SSR3, ST6GAL1, STIM1, SUCO, SULF1, SUN1, SURF4, SUSD1, SUSD5, SUSD6, SV2A,
SYS1, TACC1, TENM3, TEX2, TEX261, TFRC, TGFBR1, TGFBR2, TGFBR3, TGOLN2, THEM6, TIMP2, TIMP3, TLCD4, TM9SF1, TM9SF4, TMBIM6, TMED5, TMED7, TMED7-TICAM2, TMEM106B, TMEM109, TMEM123, TMEM127, TMEM131,
TMEM131L, TMEM164, TMEM168, TMEM181, TMEM185B, TMEM192, TMEM201, TMEM209, TMEM245, TMEM248, TMEM33, TMEM39A, TMEM41A, TMEM43, TMEM63B, TMEM87B, TMEM97, TMTC2, TMTC3, TMX3, TMX4, TNFRSF10A, TNFRSF10B, TNFRSF10C, TNFRSF10D,
TNFRSF11A, TOR1B, TRAM2, TRIM44, TSPAN14, TSPAN9, TTC17, TTYH3, TUG1, TWSG1, TXNDC15, TXNDC16, UBE4A, UGCG, UGGT1, UGT8, UNC5B, UNC5C, UTP14A, UTP14C, UXS1, VANGL1, VANGL2, VCAN, VCL,
VKORC1L1, VMP1, VOPP1, WBP1L, WNT5A, XPR1, YIPF6, ZDHHC20, ZDHHC23, ZDHHC5, ZDHHC9, ZFYVE27, ZNF638, ZNRF3

Gene set: PMC7519331-pnas.1921408117.sd11.xlsx-ERM OMM DualBiotinylated APEXSq-Ensembl Gene ETV5
Study: PMC7519331
